Carisoprodol
Homo sapiens, Harmonizome dataset DrugBank Drug Targets

A carbamate ester that is the mono-N-isopropyl derivative of meprobamate (which is a significant metabolite). Carisoprodol interrupts neuronal communication within the reticular formation and spinal cord, resulting in sedation and alteration in pain perception. It is used as a muscle relaxant in the symptomatic treatment of musculoskeletal conditions associated with painful muscle spasm. (Chemical Entities of Biological Interest Ontology, CHEBI_3419)

Link: http://www.drugbank.ca/drugs/DB00395
Set type: drug
Association: protein-drug associations by manual literature curation
Measurement: association by literature curation

Genes (1):
CYP2C19
